Organism: Mus musculus
Source: Enrichr library Allen Brain Atlas
Set type: genes expressed above or below the brain average in a brain structure
Resource: http://www.brain-map.org/

Up-regulated or higher (301):
Aass, Abcg8, Acbd7, Adam20, Adam29, Adcy8, Adgra1, Afap1l1, Agmo, Alas2, Aldh3a1, Alkbh7, Alx4, Amhr2, Angpt4, Ankk1, Ano7, Antxr1, Arfip1, Arg2, Arrdc5, Art5, Asb7, Ascl2, Atf1,
Atf7, Atp9b, Atrx, Bcl11a, Bhlhe23, Btla, C10ORF107, C17ORF53, C20ORF173, C3ar1, C4ORF36, Capn10, Casq1, Ccdc158, Ccin, Ccn1, Cd3g, Cd93, Cdc25b, Cdca3, Cdh1, Cdk15, Cdk2, Cenpp, Cercam,
Chchd4, Cidea, Clvs1, Coch, Col8a1, Cop1, Cort, Cplx3, Ctrc, Cxadr, Cxcl14, Cxcl2, CXORF65, Cyb5r2, Cyth4, Dennd5b, Dkk3, Dkkl1, Dlgap1, Dnhd1, Dok2, Dusp2, Dusp3, Dydc1, Ednra,
Enam, Fabp6, Fam3c, Fat4, Fbxl7, Fcgbp, Fdx1, Fermt2, Fgf23, Frem2, Fshr, Fxyd4, Fyb2, Gabrr1, Gale, Gc, Gdf15, Gdpd3, Gpr161, Gpr19, Gpr55, Gys2, H2az2, Haus7, Hcn1,
Hdac10, Hgd, Hnf1a, Hnf4g, Hs6st3, Hsd11b1, Hunk, Id1, Ifitm3, Igfals, Igsf1, Il17d, Il2ra, Il6, Inhbe, Ino80d, Iqcf5, Iqgap1, Itln1, Kcnh5, KIAA1107, KIAA1462, Klkb1, Kntc1, Kremen2,
Krtap15-1, Lamc2, Lims2, Tgs1, Litaf, Lman1l, LOC100129924, LOC101928761, Lpp, Lratd2, Lrit2, Lsm12, Mall, Marchf9, Mat1a, Mei4, Mia2, Mmp14, MRGPRX4, Mrps17, Ms4a8a, Msr1, Msrb3, Mst1r, Mto1,
Mycbp, Myocd, Ndst3, Nedd9, Neurl2, Nfix, Nhej1, Nherf4, Nme8, Npm3, Npnt, Nr0b1, Nr4a1, Nrk, Nsl1, Ntsr2, Nudt4, Oplah, Or1b1, Or1d2, OR1L6, OR2T8, Or4n5, Or4q3, Or51i2,
Or6n1, Or9a2, Osmr, Pamr1, Parp12, Pawr, Pdcd1lg2, Pde3b, Pde6c, Pdlim1, Pigc, Pigl, Pilra, Pim3, Pkhd1l1, Pknox2, Plcb2, Plpp7, Polr3g, Ppid, Ppil1, Prss27, Prss50, Prss58, Psd3,
Ptchd3, Ptges3l, Pus10, Pygl, Pygm, Qrich2, Rad1, Rb1, Rbbp9, Rdm1, Rgs13, Rhcg, Rhobtb2, RNASET2, Rnf111, Rnf144a, Rtkn, Rxfp1, Samd3, Satb1, Satb2, Scnn1a, Senp7, Six5, Sla2,
Slc10a1, Slc15a1, Slc15a3, Slc22a6, Slc24a1, Slc5a8, SLCO1A2, Slf1, Smad5, Sox14, Sox17, Spef2, Spesp1, Spink1, Spopl, Sstr4, Stat4, Stc2, Stx3, Sulf2, Syk, Sypl2, Tab3, Taf12, Tbc1d30,
Tbx22, Teddm1a, Tes, Tex11, Tfcp2l1, Tigd2, Tktl2, Tlcd3b, Tle4, Tlr3, Tmem168, Tmem44, Tmprss11a, Tmprss12, Tnfrsf13c, Tnfrsf14, Top2b, Tox, Trak2, Trhde, Trpm5, Ttk, Ttc24, Ttll10, Twist2,
Ubl4b, Ubqln2, Usp43, Usp51, Vax1, Vezf1, Wnt10a, Yes1, Yipf7, Zbtb16, Zcwpw1, Zfp260, Zfp64, Zfp689, Zfp74, Zfpm2, Zic5, ZNF471, ZNF558, ZNF726, Znrf4, Zp2, Zpbp, Zscan10, Zswim5,
Zyg11a

Down-regulated or lower (300):
Eps15l1, Gng11, Pofut2, Pttg1ip, Ggt1, Pag1, Negr1, Dnaja4, Apom, Slc29a1, Ampd2, Dctd, Fam199x, Ttc12, Pglyrp2, Zzef1, Elovl5, Mvd, Scand1, Acads, Dhrs7, Adamts19, Gmps, Dhrs11, Stc1,
Ift52, Enox2, Foxi1, Mesd, Hpcal1, Cep55, Arhgap22, Thoc3, Ppcs, Col11a1, Dhx40, Heg1, Stk10, Megf11, Spag1, Gtf3c5, Pcdh17, Homer3, Gls, Haus8, Jmjd8, Fam120b, Slc33a1, Mreg, Rfk,
Slc5a3, Tbrg4, Tmem39b, Nherf2, Mapk15, Htr1b, Rin2, Snx8, Ret, Nfkbie, Lias, Grb10, Klhl29, Spry1, LGALS9B, Tacr3, Spryd4, UGT1A3, Plpp4, Zfp423, Haus4, Eif2b3, Srbd1, Zdhhc20, C1ql4,
Slc41a3, Mkrn1, Nsun5, Krtcap2, Prss56, Plbd1, Phkb, Mep1a, Adrm1, Akr1b10, Lgals8, Frmd4a, Fam162a, Rpl18a, Calb2, Nynrin, Adh7, Cxcl16, Adam11, Adm, C8ORF4, Tmem163, Bbox1, Bub1, Hap1,
Tbc1d4, Sgpp1, Ehd4, Slc6a11, Glb1l2, Nsfl1c, Morc3, Rtl5, Snx20, Ngb, Nfu1, Crabp1, Ece2, Os9, Vps72, Gask1a, Pabpc4, Ndufaf1, Wipf1, Inpp5f, Lhx5, Fkbp14, Cdo1, Zfp654, Fabp5,
Glo1, Col9a1, Kcnk13, Gpr174, Nol11, Kcne2, Radil, Magel2, Tmem101, Trim24, Scpep1, Tmlhe, Aimp2, Vat1, Cyp51, Rax, Rcc1, Zxdc, Syt4, Grid2ip, Pdcd11, Utp6, Mical2, Arf6, C11ORF53,
Slc26a8, Zfp750, Rnpc3, Hdac6, Tspan4, Aqp5, Gtf2h2, Aktip, Ddah2, Zcchc12, Idnk, Tmem186, Tcta, Bahcc1, Osgin1, C10ORF11, Coq8b, Wdr18, Slc6a9, Kcnk16, Tppp3, Capza1, Bid, Gpc1, Kifc1,
Agrn, Asf1b, Epha8, Slc36a4, Apoc2, Suv39h2, Pfdn1, Mttp, Gpr45, Mgarp, Mab21l2, Foxb1, Bbs7, Poc5, Entpd3, Trpc7, C14ORF37, Pcyt1b, Cd8b1, Lig1, Rps12, Odf2l, Trim26, Gabrq, Etnk2,
Rcbtb2, Scrib, Dlk1, C19ORF47, Marchf2, Comtd1, Nek5, Galk1, Rps13, C2ORF68, Fam149b, Dhcr7, Fbxl4, Ublcp1, Rasa4, Ostc, Amdhd2, C16ORF92, Gabrg1, Rimkla, Meltf, Hcrtr1, Abca7, C3ORF38, Camsap1,
Cacng5, Pold2, Bfar, Mrps12, Rabl2, Pif1, Cep120, Ptgr2, Hacd1, Itgb4, Sox21, B3gnt8, Cacng4, Gal, Lsm2, Ccl19, Slc10a7, Sbsn, Zfand5, Polr3e, Adamts12, S100b, Cbln4, Mlxipl, Col2a1,
Ascc2, Kcnv2, Ano6, Jaml, Mepe, Dnajb4, Th, Ercc4, Tmub1, Sell, Nmur1, Rec8, Ccdc85a, Tbxas1, Ube2g2, Sfrp2, Hlcs, Ldhd, Snrnp27, Khk, Nxph4, Paics, Dhrs13, Kcnj13, Clcn5,
Kctd9, Mrps5, Plcb3, Fbxo10, Accs, Zfp521, Arhgap36, Fzd8, Slc16a4, Mrps23, Snx22, P4ha2, Lyzl1, Nle1, Cby3, Marco, Ccdc137, Pcmtd1, Adcy4, Nat10, Abcd4, Cfb, Gkap1, Cda, Wdsub1

Set: layer 2 of CCx
